# IMMUNE RESPONSE TO SMALLPOX VACCINE (IL-6)

Organism: Homo sapiens
Source: Enrichr library GWAS Catalog 2025
Set type: genes mapped to variants associated with a trait
Resource: https://www.ebi.ac.uk/gwas

Genes (37):
RAB10, PCDH15, ANKLE2, GREM2, ZHX2, CDC42, IRX1, MEX3C, CSMD1, TOPORS, FEV, NDUFB6, IL5RA, TMTC2, PRKCQ, RASAL2, PDE4D, SNX18, TENM2, SPIRE1, CRBN, KIF6, GPR158, RBM24, THEMIS,
RUNX1, BLK, LTBP1, CYP2C8, PDYN, BCR, UNC13C, ABHD17C, CYP2C9, MKX, CACNA2D3, GOLGA3
